Organism: Homo sapiens
Source: Enrichr library Virus-Host PPI P-HIPSTer 2020
Set type: human proteins that interact, or are predicted to interact, with a virus or viral protein
Resource: http://phipster.org/

Genes (32):
- ANXA2 (annexin A2)
- APP (amyloid beta precursor protein)
- ARHGEF4 (Rho guanine nucleotide exchange factor 4)
- ATM (ATM serine/threonine kinase)
- BRCA1 (BRCA1 DNA repair associated)
- CTNNB1 (catenin beta 1)
- ESR1 (estrogen receptor 1)
- FERMT1 (FERM domain containing kindlin 1)
- GRB2 (growth factor receptor bound protein 2)
- HSPA4 (heat shock protein family A (Hsp70) member 4)
- HSPA5 (heat shock protein family A (Hsp70) member 5)
- HSPA8 (heat shock protein family A (Hsp70) member 8)
- HSPA9 (heat shock protein family A (Hsp70) member 9)
- MACF1 (microtubule actin crosslinking factor 1)
- P08107
- PSMD1 (proteasome 26S subunit, non-ATPase 1)
- SFN (stratifin)
- SH3GL2 (SH3 domain containing GRB2 like 2, endophilin A1)
- SKA2 (spindle and kinetochore associated complex subunit 2)
- SPTAN1 (spectrin alpha, non-erythrocytic 1)
- SPTBN1 (spectrin beta, non-erythrocytic 1)
- SRC (SRC proto-oncogene, non-receptor tyrosine kinase)
- STAT1 (signal transducer and activator of transcription 1)
- STAT3 (signal transducer and activator of transcription 3)
- TRIM28 (tripartite motif containing 28)
- VARS1 (valyl-tRNA synthetase 1)
- YWHAB (tyrosine 3-monooxygenase/tryptophan 5-monooxygenase activation protein beta)
- YWHAE (tyrosine 3-monooxygenase/tryptophan 5-monooxygenase activation protein epsilon)
- YWHAG (tyrosine 3-monooxygenase/tryptophan 5-monooxygenase activation protein gamma)
- YWHAH (tyrosine 3-monooxygenase/tryptophan 5-monooxygenase activation protein eta)
- YWHAQ (tyrosine 3-monooxygenase/tryptophan 5-monooxygenase activation protein theta)
- YWHAZ (tyrosine 3-monooxygenase/tryptophan 5-monooxygenase activation protein zeta)

Gene list: Colorado tick fever virus VP6
